Organism: Homo sapiens
Source: Harmonizome dataset HMDB Metabolites of Enzymes
Set type: metabolite
Association: protein-metabolite associations by manual literature curation
Measurement: association by literature curation

Genes (34):
DGAT1 PLB1 MOGAT3 DGAT2 PNLIPRP2 MOGAT1 P4HB CETP CEL PNPLA3 LIPE APOA4 CES1 APOC3 SLC27A1 CPT2 APOB CPT1B MOGAT2 MGLL MTTP LPL CD36 LIPA PNLIPRP1
LIPF LIPG APOA5 PNLIP APOE CPT1A APOA1 LIPC PNPLA4

Gene set: TG(22:5(4Z,7Z,10Z,13Z,16Z)/22:6(4Z,7Z,10Z,13Z,16Z,19Z)/22:5(7Z,10Z,13Z,16Z,19Z))
Link: http://www.hmdb.ca/metabolites/HMDB55138
